microRNA set: endosome (GO:0005768)
Species: Mus musculus
Database: miEAA, GO Annotations indirect mature

microRNAs (263):
mmu-miR-5120, mmu-miR-466n-5p, mmu-miR-33-3p, mmu-miR-15a-5p, mmu-miR-669c-5p, mmu-miR-882, mmu-miR-200a-3p, mmu-miR-223-3p, mmu-miR-185-5p, mmu-miR-381-3p, mmu-miR-672-3p, mmu-miR-16-5p, mmu-miR-1943-5p, mmu-miR-346-5p, mmu-miR-450b-3p, mmu-miR-466p-3p, mmu-miR-30e-5p, mmu-miR-743a-3p, mmu-miR-466g, mmu-miR-741-3p, mmu-miR-542-3p, mmu-miR-122-5p, mmu-miR-674-5p, mmu-miR-471-3p, mmu-miR-23b-3p,
mmu-miR-539-3p, mmu-miR-322-5p, mmu-miR-511-3p, mmu-miR-466o-3p, mmu-miR-362-3p, mmu-miR-669o-3p, mmu-miR-466l-3p, mmu-miR-361-5p, mmu-miR-141-3p, mmu-miR-125a-5p, mmu-miR-3965, mmu-miR-3471, mmu-miR-3473c, mmu-miR-126a-5p, mmu-miR-207, mmu-miR-690, mmu-miR-5101, mmu-miR-22-3p, mmu-miR-340-5p, mmu-miR-124-5p, mmu-miR-96-3p, mmu-miR-297c-5p, mmu-miR-2136, mmu-miR-181a-5p, mmu-miR-145a-5p,
mmu-miR-3100-5p, mmu-miR-5125, mmu-miR-717, mmu-miR-135a-5p, mmu-miR-743b-3p, mmu-miR-3078-5p, mmu-miR-125b-5p, mmu-miR-466n-3p, mmu-miR-1912-3p, mmu-miR-10b-5p, mmu-miR-873a-5p, mmu-miR-182-5p, mmu-miR-669a-3-3p, mmu-miR-199a-5p, mmu-miR-544-5p, mmu-miR-497a-5p, mmu-miR-3057-3p, mmu-miR-106a-5p, mmu-miR-582-5p, mmu-miR-224-5p, mmu-miR-345-3p, mmu-miR-212-3p, mmu-miR-19a-3p, mmu-miR-466c-3p, mmu-miR-466a-3p,
mmu-miR-1264-3p, mmu-miR-10a-5p, mmu-miR-195a-5p, mmu-miR-669b-5p, mmu-miR-136-5p, mmu-miR-802-5p, mmu-miR-466l-5p, mmu-miR-3103-3p, mmu-miR-301a-3p, mmu-miR-466b-3p, mmu-miR-804, mmu-miR-344d-3p, mmu-miR-1981-5p, mmu-miR-144-3p, mmu-miR-1894-5p, mmu-miR-192-5p, mmu-miR-374c-5p, mmu-miR-590-3p, mmu-miR-3473a, mmu-miR-377-3p, mmu-miR-448-5p, mmu-miR-343, mmu-miR-669c-3p, mmu-miR-664-3p, mmu-miR-181b-5p,
mmu-miR-3473d, mmu-miR-133a-3p, mmu-miR-17-5p, mmu-miR-140-5p, mmu-miR-1b-5p, mmu-miR-3090-3p, mmu-miR-495-3p, mmu-miR-327, mmu-miR-1192, mmu-miR-1905, mmu-miR-335-3p, mmu-miR-33-5p, mmu-miR-669d-5p, mmu-miR-466e-5p, mmu-miR-1839-5p, mmu-miR-1193-5p, mmu-miR-125a-3p, mmu-let-7b-5p, mmu-miR-692, mmu-miR-1195, mmu-miR-1188-5p, mmu-miR-452-3p, mmu-miR-339-5p, mmu-miR-425-5p, mmu-miR-297a-5p,
mmu-miR-669m-5p, mmu-miR-410-3p, mmu-miR-3065-5p, mmu-miR-1941-3p, mmu-miR-466m-5p, mmu-miR-31-5p, mmu-miR-1906, mmu-miR-205-5p, mmu-miR-215-5p, mmu-miR-200b-3p, mmu-miR-1897-5p, mmu-miR-466d-5p, mmu-miR-148b-3p, mmu-miR-329-3p, mmu-miR-29b-3p, mmu-miR-206-3p, mmu-miR-876-5p, mmu-miR-466d-3p, mmu-miR-874-3p, mmu-miR-694, mmu-miR-9-5p, mmu-miR-1971, mmu-miR-466f-3p, mmu-miR-15b-5p, mmu-miR-379-5p,
mmu-miR-297b-3p, mmu-miR-669n, mmu-miR-29a-3p, mmu-miR-204-5p, mmu-miR-1955-3p, mmu-miR-3102-5p, mmu-miR-466h-5p, mmu-miR-466m-3p, mmu-miR-222-3p, mmu-miR-1958, mmu-miR-883a-5p, mmu-miR-301b-3p, mmu-miR-3970, mmu-miR-351-5p, mmu-miR-3472, mmu-miR-494-3p, mmu-miR-324-3p, mmu-miR-3089-5p, mmu-miR-3110-5p, mmu-miR-1199-5p, mmu-miR-34b-5p, mmu-miR-433-3p, mmu-miR-1839-3p, mmu-miR-339-3p, mmu-miR-1967,
mmu-miR-541-5p, mmu-miR-328-3p, mmu-miR-758-3p, mmu-miR-142a-5p, mmu-miR-155-5p, mmu-miR-509-5p, mmu-miR-149-5p, mmu-miR-5098, mmu-miR-20a-5p, mmu-miR-3088-3p, mmu-miR-30c-5p, mmu-miR-3108-5p, mmu-miR-1941-5p, mmu-miR-677-5p, mmu-miR-1198-5p, mmu-miR-466q, mmu-miR-302c-3p, mmu-miR-466i-3p, mmu-miR-3969, mmu-miR-1187, mmu-miR-693-5p, mmu-miR-466a-5p, mmu-miR-298-5p, mmu-miR-375-3p, mmu-miR-124-3p,
mmu-miR-19b-3p, mmu-miR-466i-5p, mmu-miR-190a-5p, mmu-miR-3100-3p, mmu-miR-7b-5p, mmu-miR-3085-3p, mmu-miR-129-5p, mmu-miR-466k, mmu-miR-3064-5p, mmu-miR-1968-5p, mmu-miR-712-5p, mmu-miR-3470a, mmu-miR-669a-3p, mmu-miR-709, mmu-miR-1907, mmu-miR-148a-3p, mmu-miR-466e-3p, mmu-miR-297b-5p, mmu-miR-466j, mmu-miR-211-5p, mmu-miR-132-3p, mmu-miR-153-3p, mmu-miR-489-3p, mmu-miR-434-3p, mmu-miR-203-3p,
mmu-miR-296-3p, mmu-miR-23a-3p, mmu-miR-1946a, mmu-miR-150-5p, mmu-miR-466p-5p, mmu-miR-374b-5p, mmu-miR-706, mmu-miR-1892, mmu-miR-24-3p, mmu-miR-1903, mmu-miR-152-3p, mmu-miR-29c-3p, mmu-miR-34a-5p, mmu-miR-467g, mmu-miR-3093-5p, mmu-miR-721, mmu-miR-344e-3p, mmu-miR-3971, mmu-miR-665-3p, mmu-miR-30a-5p, mmu-miR-703, mmu-miR-546, mmu-miR-380-3p, mmu-miR-488-3p, mmu-miR-130a-3p,
mmu-miR-26a-5p, mmu-miR-3094-5p, mmu-miR-362-5p, mmu-miR-669f-3p, mmu-miR-409-3p, mmu-miR-101a-3p, mmu-miR-503-5p, mmu-miR-467f, mmu-miR-3097-3p, mmu-miR-1a-3p, mmu-miR-186-5p, mmu-miR-654-3p, mmu-miR-130b-3p
